Organism: Homo sapiens
Source: Probes & Drugs

Targets (9):
- BLM (BLM RecQ like helicase): biochemical pActivity 5.0
- FFP: biochemical pActivity 4.25
- HTT (huntingtin): biochemical pActivity 5.5
- KMT2A (lysine methyltransferase 2A): biochemical pActivity 5.22
- MAPT (microtubule associated protein tau): biochemical pActivity 5.07
- MEN1 (menin 1): biochemical pActivity 5.22
- RECQL (RecQ like helicase): biochemical pActivity 5.75
- RORC (RAR related orphan receptor C): biochemical pActivity 5.15
- THRB (thyroid hormone receptor beta): biochemical pActivity 5.15

Compound: HELIOMYCIN
